Organism: Nakaseomyces glabratus CBS 138
Source: Gene Ontology annotations
Aspect: biological process
Evidence codes: IEA electronic annotation; IMP mutant phenotype

Genes annotated directly (5):
- RTT106 (Rtt106p): acts upstream of or within, IMP PMID:35413952
- SNF2 (SWI/SNF catalytic subunit SNF2): acts upstream of or within, IMP PMID:35413952
- GLN3 (nitrogen-responsive transcriptional regulator GLN3): acts upstream of or within, IMP PMID:33879640
- TUP11: acts upstream of or within, IMP PMID:35341317
- STB5 (Stb5p): acts upstream of or within, IMP PMID:23229483

Genes annotated directly: acts upstream of or within, IEA (15):
CAGL0A01914g, CAGL0C01419g, CAGL0C02893g, CAGL0D01012g, CAGL0D03168g, CAGL0F04741g, CAGL0F05621g, CAGL0G09020g, CAGL0I05390g, CAGL0I08195g, CAGL0I09504g, CAGL0K02343g, CKA2, CKB2, TSA1

GO term: negative regulation of transcription by RNA polymerase II
Any process that stops, prevents, or reduces the frequency, rate or extent of transcription mediated by RNA polymerase II.
Identifier: GO:0000122
Synonyms: down regulation of transcription from RNA polymerase II promoter; down-regulation of transcription from RNA polymerase II promoter; downregulation of transcription from RNA polymerase II promoter; inhibition of transcription from RNA polymerase II promoter; negative regulation of transcription from Pol II promoter; negative regulation of transcription from RNA polymerase II promoter
Parent terms: is a regulation of transcription by RNA polymerase II; is a negative regulation of DNA-templated transcription
Regulates: negatively regulates transcription by RNA polymerase II
